Organism: Gallus gallus
Source: Gene Ontology annotations
Aspect: molecular function
Evidence codes: IEA electronic annotation

Genes annotated directly (1):
- GNB5 (G protein subunit beta 5): enables, IEA

GO term: G-protein gamma-subunit binding
Binding to a G-protein gamma subunit.
Identifier: GO:0031682
Synonyms: G-gamma protein subunit binding
Parent terms: is a protein binding
